tRNA splicing, via endonucleolytic cleavage and ligation
Mus musculus, Gene Ontology annotations

Splicing of tRNA substrates via recognition of the folded RNA structure that brings the 5' and 3' splice sites into proximity and cleavage of the RNA at both the 3' and 5' splice sites by an endonucleolytic mechanism, followed by ligation of the exons.

Identifier: GO:0006388
Parent terms: is a RNA splicing, via endonucleolytic cleavage and ligation; is a tRNA processing
Child terms with annotated genes: tRNA-type intron splice site recognition and cleavage (5); tRNA exon ligation (3)
Aspect: biological process
Evidence codes: IBA biological aspect of ancestor; IDA direct assay; IEA electronic annotation; ISO sequence orthology; ISS sequence or structural similarity

Genes annotated directly (11):
- AI597479 (expressed sequence AI597479): involved in, IBA; IEA
- Clp1 (CLP1, cleavage and polyadenylation factor I subunit): involved in, ISS; IBA; IEA; ISO
- Ddx1 (DEAD box helicase 1): involved in, ISS; IEA; ISO
- Rtcb (RNA 2',3'-cyclic phosphate and 5'-OH ligase): involved in, IEA; ISS; IBA; ISO
- Rtraf (RNA transcription, translation and transport factor): involved in, ISS; IBA; IEA; ISO
- Trpt1 (tRNA phosphotransferase 1): acts upstream of or within, IDA PMID:9826666 | involved in, IBA; IEA
- Tsen15 (tRNA splicing endonuclease subunit 15): involved in, IEA
- Tsen2 (tRNA splicing endonuclease subunit 2): involved in, IEA; ISO
- Tsen34 (tRNA splicing endonuclease subunit 34): involved in, IEA
- Tsen54 (tRNA splicing endonuclease subunit 54): involved in, IEA; ISO
- Zbtb8os (zinc finger and BTB domain containing 8 opposite strand): involved in, ISS; IBA; ISO

Further genes annotated to more specific terms (1):
Pyroxd1
